# SPA17

Organism: Homo sapiens
Source: miEAA, miRTarBase mature

microRNAs (41):
hsa-miR-5003-3p, hsa-miR-1587, hsa-miR-3154, hsa-miR-370-3p, hsa-miR-6891-3p, hsa-miR-4674, hsa-miR-376a-2-5p, hsa-miR-6893-3p, hsa-miR-6861-3p, hsa-miR-548s, hsa-miR-422a, hsa-miR-3935, hsa-miR-4638-3p, hsa-miR-3171, hsa-miR-378h, hsa-miR-6072, hsa-miR-378e, hsa-miR-378f, hsa-miR-5193, hsa-miR-1298-3p, hsa-miR-6870-3p, hsa-miR-378c, hsa-miR-3190-5p, hsa-miR-4793-5p, hsa-miR-3926,
hsa-miR-3620-5p, hsa-miR-1238-3p, hsa-miR-7152-5p, hsa-miR-5196-3p, hsa-miR-3074-5p, hsa-miR-378i, hsa-miR-378b, hsa-miR-378a-3p, hsa-miR-670-3p, hsa-miR-3668, hsa-miR-660-3p, hsa-miR-3126-3p, hsa-miR-492, hsa-miR-659-5p, hsa-miR-378d, hsa-miR-4535
